Organism: Mus musculus
Source: miEAA, miRTarBase mature

microRNAs (2):
mmu-miR-17-5p, mmu-miR-301b-3p

microRNA set: Tex2
